# presynaptic membrane assembly

Organism: Homo sapiens
Source: Harmonizome dataset GO Biological Process Annotations 2023
Set type: biological process
Association: gene-biological process associations from curated gene annotations
Measurement: association by literature curation

The aggregation, arrangement and bonding together of a set of components to form a presynaptic membrane, a specialized area of membrane of the axon terminal that faces the plasma membrane of the neuron or muscle fiber with which the axon terminal establishes a synaptic junction. (Gene Ontology, GO_0097105)

Genes (9):
- LRP4 (LDL receptor related protein 4)
- NLGN4Y (neuroligin 4 Y-linked)
- NLGN1 (neuroligin 1)
- PTEN (phosphatase and tensin homolog)
- NLGN4X (neuroligin 4 X-linked)
- IL1RAPL1 (interleukin 1 receptor accessory protein like 1)
- PTPRD (protein tyrosine phosphatase receptor type D)
- NLGN3 (neuroligin 3)
- NLGN2 (neuroligin 2)

Link: http://amigo.geneontology.org/amigo/term/GO_0097105
